GO term: negative regulation of respiratory burst involved in inflammatory response
Species: Homo sapiens
Database: Gene Ontology annotations
Description: Any process that decreases the rate, frequency or extent of a phase of elevated metabolic activity, during which oxygen consumption increases made as a defense response ; this leads to the production, by an NADH dependent system, of hydrogen peroxide (H2O2), superoxide anions and hydroxyl radicals.
Identifier: GO:0060266
Parent terms: is a negative regulation of immune effector process; is a negative regulation of innate immune response; is a negative regulation of inflammatory response; is a negative regulation of multicellular organismal process; is a regulation of respiratory burst involved in inflammatory response; is a negative regulation of respiratory burst; is a regulation of cell development
Regulates: negatively regulates respiratory burst involved in inflammatory response
Aspect: biological process
Evidence codes: IDA direct assay; ISS sequence or structural similarity

Genes annotated directly (4):
- GRN (granulin precursor): involved in, IDA PMID:12526812
- INS (insulin): involved in, IDA PMID:11443198
- RPS19 (ribosomal protein S19): involved in, IDA (occurs in neutrophil) PMID:15750715
- SLAMF8 (SLAM family member 8): acts upstream of or within, ISS
